Organism: Homo sapiens
Source: Alliance of Genome Resources disease annotations
Evidence codes: IAGP association of genotype and phenotype; IEA electronic annotation

Associated genes (1):
- BCKDK: implicated via orthology, IEA based on Bckdk (Mmu), Bckdk (Rno) | implicated, IAGP

Disease: branched-chain keto acid dehydrogenase kinase deficiency
An amino acid metabolic disorder that is characterized by autism, epilepsy, intellectual disability, and reduced levels of branched-chain amino acids that has material basis in homozygous mutation in the branched chain keto acid dehydrogenase kinase gene (BCKDK) on chromosome 16p11.
Identifier: DOID:0090126
Synonyms: autism-epilepsy syndrome due to branched chain ketoacid dehydrogenase kinase deficiency; BCKDKD; BCKDK deficiency; BCKDK-RELATED CONDITION; BCKDK-RELATED DISORDERS
Parent terms: is a autosomal recessive disease; is a intellectual disability; is a autistic disorder; is a epilepsy; is a Metabolic Brain Diseases, Inborn; is a amino acid metabolic disorder
